# Gaucher's disease type IIIC

Organism: Mus musculus
Source: Alliance of Genome Resources disease annotations
Evidence codes: IEA electronic annotation

A Gaucher's disease type III characterized by additional presence of cardiovascular calcifications that has material basis in homozygosity for an asp409-to-his (D409H) mutation in the GBA1 gene on chromosome 1q22.

Associated genes (1):
- Gba1 (glucosylceramidase beta 1): implicated via orthology, IEA based on GBA1 (Hsa), gba1 (Dre)

Identifier: DOID:0112250
Synonyms: cardiovascular Gaucher disease; Gaucher disease-ophthalmoplegia-cardiovascular calcification syndrome; Gaucher disease type 3C; Gaucher disease type IIIc; Gaucher-like disease; GD3C
Parent terms: is a Gaucher's disease type III
